negative regulation of pancreatic juice secretion
Rattus norvegicus, Gene Ontology annotations

Any process that decreases the rate, frequency or extent of pancreatic juice secretion, the regulated release of pancreatic juice by the exocrine pancreas into the upper part of the intestine.

Identifier: GO:0090188
Parent terms: is a negative regulation of secretion; is a negative regulation of digestive system process; is a regulation of pancreatic juice secretion
Regulates: negatively regulates pancreatic juice secretion
Aspect: biological process
Evidence codes: IEA electronic annotation; ISO sequence orthology

Genes annotated directly (5):
- Nr1h3 (nuclear receptor subfamily 1, group H, member 3): involved in, ISO
- Stk39 (serine threonine kinase 39): involved in, IEA; ISO
- Wnk1 (WNK lysine deficient protein kinase 1): acts upstream of or within, ISO
- Wnk3 (WNK lysine deficient protein kinase 3): involved in, IEA; ISO
- Wnk4 (WNK lysine deficient protein kinase 4): acts upstream of or within, ISO
